Organism: Homo sapiens
Source: TFLink, small- and large-scale evidence (part 2 of 2)

Targets, continued:
TOB1, RND1, PHGDH, NCAN, COPS4, ZC3HC1, TGM6, USP35, STAT3, MTRNR2L8, BDH2, DUSP16, RIOK3, INTS15, QPCT, KCNN4, GPR35, LYRM1, PTPN22, PIH1D2, ABHD17B, MATR3, MYOF, PMM2, TRDMT1,
DNAH10OS, JMJD1C, KANSL1L, TREH, RSF1, TYW5, C12orf43, INTS14, TOMM6, ARHGAP18, ZBTB2, CNTRL, MAPKBP1, ACSBG2, FCSK, OR9G1, SUN1, CTTNBP2NL, CDC42BPA, ANK2, BAIAP2, VKORC1, ETFB, KRT8, MIA2,
BACH1, REV1, MICU2, EXD3, CARNMT1, CREB3L1, NIBAN2, CSF3, UBLCP1, IL20RB, APLF, ETFA, FTCD, ITGA1, PRCP, LGALS8, SLC25A45, RNF220, CDC50A, RETREG1, XDH, TMEM127, KLRC2, ZMIZ1, CDHR3,
C4orf50, CD82, IFT70B, NR3C1, ZNF575, STK38, TRAF6, PCNX2, SLC26A3, CYB561, FOSL1, RLIM, HID1, SMIM15, TRAV13-2, TMPRSS3, PPAT, RPS3A, TMEM95, NSUN6, PCSK4, ITPR1, ESRP1, DENND2C, GATA3,
RASSF4, PHB1, CASP9, OPTN, MUC13, STARD13, PES1, MAD1L1, HES1, PPM1D, AP5M1, GPER1, ASAH1, SSH1, ZNF155, ARL14EP, BCOR, MYC, ARID1A, KHDRBS3, S100A5, CPED1, TRBJ2-2, DENND2B, CHRNA5,
VEGFA, PADI1, MAP1S, MAPKAPK3, LIMK1, FTL, MRGPRX4, TATDN2, PCYT2, FAM177A1, PEX13, RHOJ, TOMM40, PPP2CB, PRKRIP1, IFNG, UCKL1, KLF7, ITGB7, NOP53, ABCG1, CHD4, RABEPK, GPR161, GCHFR,
LINS1, NOL6, GMPPA, ZNF280C, ETFDH, NT5DC3, ADM, ATP13A4, NSD1, RBM22, HAS2, TBC1D2B, FAM81B, CA13, MRPS33, ZCWPW1, EDEM1, RERE, PSMB6, UTP3, GMDS, CSNK1E, ADGRG1, KDM1A, PDGFB,
SRD5A3, TTC24, SCEL, CD9, LAD1, CDKN3, HMGN4, BCL7B, TBC1D16, PXN, CEP290, CRYBG1, COQ8B, AGFG1, ANXA11, OGG1, LIN52, NR2E3, FMN1, MT1A, DENND1A, GET3, TNPO2, RCSD1, ALS2,
CARD19, STAM, HDDC2, OBP2B, EHD2, PRDM8, SYNE1, CEP350, DKK4, KRTAP2-4, TRAJ6, KAT5, HNRNPA2B1, PPP6R2, SPRED2, IL17RB, HYAL2, WDR13, STEEP1, TMCO6, PXK, FBXL16, GDF15, SNX27, KLRK1,
SFT2D3, TNFSF4, ATG16L2, RNF19A, VPS28, OGFOD3, ATP7A, ZNF223, DCUN1D2, ZNF644, MED4, LAMTOR3, EGFLAM, SLC41A2, ELL2, PAX6, RFX8, NUFIP2, ARHGEF2, ZDHHC1, GPRC5A, PACRG, LETM2, SAMD4A, TSPO2,
NIPAL3, ZDHHC9, ISCA2, NOS2, COBL, CCSER2, DELEC1, RAB32, IDNK, IL1R2, TRDJ1, ZNF85, EMP3, MCF2L, RFPL2, USP43, BEST3, AOPEP, PER1, ITGB8, GPX4, VPS25, ZNF215, EEF1B2, VANGL1,
WWC2, PLEKHB1, PXMP4, SLC1A5, ORC6, TXNL1, TUBGCP6, KIF1B, DSTN, KCNH3, RAI14, MUC1, NDUFB11, STARD3, IGHV6-1, COL9A3, CELSR1, SEMA3B, AARS2, CCDC9, DCAF11, RPL6, RBM23, AOX1, NUDT4,
P4HTM, KRT15, WFDC3, MCTP2, EIF1, OTUD7B, FER, CRLF3, POLR1D, WTAP, CD22, CABLES2, ZC3H13, MRPL57, ZNF41, FSCN1, SYNGR4, SNX10, PIWIL2, APOBEC1, SIX3, BAZ2B, PRR11, ANO8, EFNA3,
ARSB, ASAP1, MUCL1, TRIB2, BNC2, SCNN1A, SHB, LIG4, SH3RF1, DVL3, NR2F2, KLRD1, PMEL, SELENOF, AMPD3, CDKN1B, TNFAIP1, DGUOK, WDR1, ATP6V1A, USP53, ZNF628, DIAPH1, ZNF511, GTF2B,
KPNB1, MAP3K5, BCL2L13, ALDH1A2, C1orf210, CFAP20, RRP8, DIPK2A, LRIG2, ITGA6, UPF3A, RBM45, LMNA, EIF5A2, PDZD7, ACSF2, SPINT2, MYO5B, SWAP70, MRPS16, CLIC1, CTNNB1, CTDSP2, FLRT3, PDLIM4,
EFHC1, RBM39, FAM174B, CDIPT, PTP4A1, MELTF, LRRC49, EIF2AK4, DDIT3, NEURL1, CTH, CBLC, TMEM139, EEF2K, BIRC3, PRTG, TMCC1, SIPA1L3, GALNT8, YPEL5, DUXB, CUEDC1, TCEA2, RBM20, RAPGEF1,
EXOC5, DCLRE1C, PSMA5, DDR1, NCOA6, IL6, RAPGEF2, AQP5, CDA, TSPAN3, PKP2, ESCO1, RREB1, ZC3H10, RBM42, ALDH1L1, FXYD3, DYRK2, CAPZA2, MCL1, ABLIM1, PFN2, DNM1, CYP4F3, CCR1,
TSPAN14, CPE, HAUS6, PTPN14, SERBP1, ZNF709, TNFRSF19, ARHGEF7, ESS2, RFX3, RTKN, MSANTD4, FRMD4B, EIF1B, ANKAR, CYP2B6, MAST2, C2orf42, BPNT1, CRLS1, HELZ, NHLRC3, MYO10, S100A10, ARHGEF37,
GNLY, RASSF3, SAT2, N4BP2L1, TOMM20L, CD2AP, HNF1A, C1orf226, PRKD2, ZNF776, NUDCD2, PLAUR, PTPN21, RPL41, BRD2, TMEM256-PLSCR3, KRTAP2-3, SLC7A8, NSUN5, FBLIM1, TEDC1, CREB3L2, SCAF8, AKAP11, HSD3B1,
SH3BGRL, SGPP1, RNF31, ELK3, ABCD4, C11orf68, PGAP2, TVP23A, H2AC11, ERCC5, AGRN, TMEM154, SNAI2, WSB2, FNDC11, MYCN, MINDY3, KCNK10, NKIRAS1, MTSS1, EDN3, THBS1, KAZALD1, LTBR, PNKD,
MRPL38, GLCE, CCDC77, TLCD4-RWDD3, NXT1, MT-CO1, BCAR1, GARIN2, RAB30, RUNX1T1, POFUT3, SULF2, POLD4, NFKBIA, RGS20, MKLN1, KREMEN1, SLC22A11, RCBTB2, PHIP, MME, VAMP8, MAP2K2, MYBPH, POLI,
USP12, ADCY3, IFNGR1, CYB5B, MICAL3, GBA2, RAB5B, RNASE4, NAA35, DLL4, DCBLD2, ATXN3, TANGO6, ANKRD40CL, ZNF217, MMUT, TBCD, CHRNB4, MSANTD3, SSBP1, IYD, TULP2, XRCC2, TXNIP, DEF8,
WDR41, ATAD3C, WIF1, SLC7A5, LTB4R, HINT3, ERCC6L2, KDM3A, MEGF8, RMDN1, BEGAIN, HTT, TM4SF5, VPS26C, TCF4, SETDB2, SH3TC2, DYNLT1, ARHGEF28, ARHGEF12, ZNF114, PPP1R11, SLC39A1, MOSPD3, PRKCH,
CNTN1, ZNF280B, ZNF696, VMA22, MEX3C, GH2, TLR1, MNX1, ITGBL1, PPTC7, BMP4, DDHD1, SYPL1, SLC52A3, KRTAP11-1, CCR3, PHACTR4, UBALD1, KLHL32, SLC25A25, SUCLA2, PDE6D, NIPBL, LARGE1, MEF2C,
BLTP2, AHNAK, KCNJ4, SLPI, TIMM9, SCYL3, RHOD, GOLIM4, IL17RC, ZWINT, SOWAHC, CBR3, AK3, IFT54, NEK7, GGACT, HERPUD2, KLF3, PPP4R3B, MT2A, FLG, PPP6R1, BDKRB2, STX16, FAAP100,
EBAG9, NCOA1, NLGN1, CRYL1, G3BP2, NFATC3, H2BC21, CYP4B1, DMAC2L, PRR4, ADGRF3, ABHD12, CCNI2, ERI2, TPSG1, ALG14, ASCC2, TMEM39A, MTRF1L, POLK, TSPAN8, XKR9, SINHCAF, TREML2, CHAD,
CDK12, MARCHF2, MIPEP, SEMA7A, YARS2, STPG1, CDK5RAP2, F2RL1, C15orf62, MACROD2, ZNF280D, ITGAV, DNAI4, ALPP, KLF5, NRP1, FLNA, USP3, PIPOX, MCOLN1, MAN1A2, COL4A2, NUDT13, RTN4RL2, XRN1,
INPP1, PRPF38B, SYS1, ANKUB1, EML6, STYX, PRPSAP1, CCL24, TUBA1C, BCAP29, CNPY3, CRBN, PCCA, CDKN1A, RAPGEFL1, DEDD, DNAJC12, ALOX12B, GLIPR1L2, NUP210, MPP1, CDR2L, MAP4K4, GPR55, TRIM25,
CSF1, HSPA1A, TRMT1, PDGFA, NDUFS1, YBX2, FCHSD2, XXYLT1, FDXR, TGFBR2, PIWIL4, GPR183, PRKAA2, ARHGEF11, REX1BD, KAT6A, IL26, RIN2, LIN54, PSMA3, KCNH8, PIK3C2B, CSDE1, CDIN1, SPATA1,
TANC1, DPY19L3, CXCL1, PLEKHG3, ZBTB7C, CDCA3, RSPH14, LTK, SLC5A1, PPP1R42, C6orf58, MAD2L2, INPP5A, PREPL, MGAM2, EDEM3, METTL13, DENND1B, DCAF8, GTF2I, ATP5PF, OR2AE1, LCOR, STMND1, PERP,
GORASP2, GEMIN6, ZNF668, ELP1, LY6G6D, ZNF780A, OAF, FITM2, ANKRD46, SLC25A23, STYK1, ASPRV1, NFAT5, FKBP9, PAN3, DUSP12, C15orf40, GEMIN2, SLC39A14, ABR, STK10, DAAM2, POR, GSE1, TOE1,
TRAF4, H2BC5, MTMR4, SEMA6B, TSC22D3, TRMT2B, SCAP, TSPAN13, KDM2B, RAD18, CYB5R4, CTNNA2, SPG7, TPCN2, SOX12, PIF1, API5, BRD8, CCN1, GPR158, MT-CO2, ATPSCKMT, TSPAN15, HDAC7, ARL5A,
NAPA, ALCAM, KCTD3, CARD10, LGALS4, ENC1, ITPR3, CCDC88C, NFYB, ARTN, HSPA1B, DEPDC7, PNISR, HPS4, CPLX2, INTS6, LYL1, RGP1, EED, KLHDC2, TK1, RAB2B, CLUL1, PTER, CEP128,
KIFC3, EPHA1, ROBO1, WBP11, LDHB, SMPD1, IPO11, PDLIM3, NECTIN2, TOM1, KCNE2, LENG1, CACNA1A, ST6GALNAC2, HOXD3, SCAF1, TOM1L2, KIF2A, IGF1R, MEAK7, NR5A2, COX6C, NIN, C2orf69, FAM9B,
MC1R, FBXO32, PTBP3, ANKFY1, GTPBP3, PRH1, PLXDC1, HTR7, KIAA1217, SLC25A19, RGS4, MEF2D, AFTPH, EGLN2, BCL6, FRS3, FGFR1OP2, SGMS2, XTBD1, DLC1, BOLA3, LSM4, FKBP1A, CADM1, PRR5L,
KDSR, CCL20, PIK3R1, EIF2AK3, BCLAF1, BUB3, YWHAB, SPAG16, PPIP5K2, TDP1, UGT1A1, NR3C2, SLAIN2, SLC38A10, SLC12A6, IFI6, ESYT1, HIGD2B, OGDHL, HOXA13, PDE7B, PCDH1, FGD5, STK38L, ASB4,
SGK3, NPHS1, DMKN, MAVS, CCDC7, ASAH2B, RAPH1, MAFK, SEC14L1, NAA80, PCDH7, ZNF414, GDF6, SLC11A2, SPRR3, GLRX, RBMS3, VSTM2A, APOC2, TFF2, ANXA1, ATXN7L1, SEMA3A, ANKRD13C-DT, MAX,
GFI1B, PJA2, C8orf58, CAPN7, YWHAZ, SBNO1, MEIS1, C5orf34, PTEN, CLCF1, OPA1, RAB7B, SLC8B1, TP53, C9, SNCG, HELLS, PLA2G2E, MAB21L3, ANKRD34A, AJM1, IGLV1-47, LIMS1, PKP3, MGAT1,
CYRIA, TTI2, GNAL, BIRC2, OR9A4, ATG101, HAUS4, ENTPD6, CAT, TGM2, SMCO2, PPP1R3C, SMARCA2, PSMB4, SPRY2, PRDM10, IGKC, SEPTIN8, SEL1L2, AGMO, PDLIM5, PPA2, CACNA1C, HDX, NAPG,
IRF9, ELOF1, H4C1, TRIM37, RECQL, FOXQ1, FGFR4, CCDC83, ITPRID2, KMT5C, MROH8, ADGRB2, ITGA2, WNK1, CAPN2, XPO7, RERGL, WDR11, ID2, PKD1L2, TMEM11, IL22RA1, TTC1, ECE1, UBE2R2,
AGL, FZD1, CEP44, TUBGCP3, NR2F6, AP2S1, DNAL4, PTGES3L, OARD1, USP32, GNB4, SHC1, OSR2, FBXO48, TRAF1, SAXO5, DIXDC1, PITPNC1, TOMM34, AKAP9, F13A1, GNG11, PCSK5, INTS12, SLC35A2,
CORO1B, CUL4B, TRIM28, HOXC9, GTPBP10, SPTBN1, POLDIP3, ZNF19, ARHGAP28, ATP11A, ACP6, ZCCHC10, YJU2B, ENKUR, HLA-DMA, RAPGEF3, C5orf15, SELPLG, UNC119, SLC7A2, FUT2, NEDD4, CHM, TMEM242, CEP112,
RP1, AGO2, USP15, TTC7B, PPP2R2B, SLC6A6, SLC60A1, SLC30A7, NUP98, SNX1, GEMIN7, GGA1, TRIM9, RPS15A, ZNF425, ANO10, AKR1B1, PRPF40B, NDUFA12, CSGALNACT1, ABCC3, LRP10, GHR, PON3, USP54,
PELI2, CRIPT, OLR1, RCOR3, ECHDC1, SNORC, NPAS4, CDCA2, ENTR1, TBXAS1, DACH1, MACC1, ZNF691, CNBD2, PDCL, FSBP, R3HCC1, CFDP1, ANGPTL4, SLTM, KRT17, PIK3R4, SPAG1, PSMF1, NEDD4L,
BORA, H2BC9, USO1, SAT1, C1orf174, KLF10, TMX4, PLSCR1, NUDT14, TMEM209, SLC16A1, CATSPERQ, ISL2, ACSS2, MSRA, TUFT1, SPIRE1, TALDO1, GUCA2A, NEMF, PSMC3IP, SEZ6L, NFIA, C11orf86, MCFD2,
NTNG2, CUEDC2, MEF2B, TMBIM1, GNG4, ETV6, NUP155, IGF2BP3, RPL23, ABITRAM, CPT2, CAB39L, DNAJB6, PPHLN1, MIX23, MGAT5, NEU1, USP8, HAVCR1, METTL5, GCNT2, SRRM3, STAT6, ZSWIM9, TSPAN1,
PGK1, ESR2, TAGLN2, FBXO33, DHX38, APBA3, HEXD, H2AC14, TXNRD1, SOS1, LSP1, PCID2, CLDN4, OTUD3, CPVL, SLC30A8, LGI1, KIF26B, PIBF1, GJB2, HIF1AN, RNF44, TBL2, CST7, NAA50,
SPRY1, BPNT2, RGS5, AGPAT4, RAPGEF6, AKT2, PRNP, SYT8, LIG1, HM13, VKORC1L1, CMIP, BCL3, CREB5, HOXB3, N4BP1, VIL1, FGF9, SIPA1L1, DOCK9, NUS1, NT5DC4, MTA2, HOXA9, TJP2,
DNAH10, CIPC, SHANK1, KRTAP5-7, SDCBP2, DLX3, TMEM120B, CHMP1B, GRAMD1A, HGD, EMP1, VASP, BMP5, MYBPC2, ACTR1A, TAB2, BCL6B, NKAIN4, PON2, XYLT1, AP3B1, USP4, SLC7A7, TRNP1, ZBTB40,
ZNF18, SPRED1, RTN4, RNF38, RHOF, SAXO1, SECISBP2L, THAP5, DYRK4, MAPK13, ADNP, CYP4V2, VILL, CCNT1, TIGD6, SCRT1, KCNJ9, BAIAP2L2, DNAJC11, UBE2QL1, LONRF1, PSMA1, MRPL11, ZNF395, RAB5A,
SEMA3F, RPA3, ACAA1, ANKRD22, BCAR3, SLC7A6, ZNF846, TRPV3, NHSL1, HNF4G, ZNF608, ADD3, MAPK8IP2, STK3, RPL27, ROBO4, PALM2AKAP2, OXSR1, WBP1L, PAIP2B, GRIA2, NLN, MYO1A, ABCC2, INHBE,
SLC35B3, GNAI2, FOLR1, ZNF782, ATP6V1G1, ZNF646, TM9SF3, NOSIP, C2CD3, CSNK1D, HIPK3, PAX8, MAPK3, TPRA1, ZBTB35, HEXB, CLRN3, AJUBA, CSPP1, CHCT1, PREX2, ISCA1, SRPX2, SUGCT, YBX3,
LAPTM4A, IPMK, DPH5, STING1, SET, QNG1, FAM194C, HSD11B1L, DNAJB2, NDST1, SKAP2, ZC3H4, NTHL1, IER3IP1, OSGEPL1, CACNA1D, ACBD5, TBC1D23, PPIL4, GRIFIN, ATP10B, NFATC4, KCTD9, TRBJ2-1, ADGRD1,
GORAB, USP36, WDR82, MFSD1, SMG7, HDGF, NOTUM, RGS12, RPL5, XRCC4, PLEKHM1, NEK1, ARPP19, FASTKD1, CDHR2, GRAMD1B, ALOXE3, ADGRL1, PPP1R1B, DMC1, AKNAD1, EIF1AD, MIR1915HG, HNRNPA1, BMP1,
RASD1, LRIG1, PALS1, ADAP1, ADAM19, SEMA4G, UGT1A6, SND1, FAM168A, EIF4E3, GGT7, PIGL, SVIP, TRBV13, RPL26L1, RNF223, UMODL1, DCDC2, HECW1, PIK3R3, ITGB4, DNAH9, CCND2, CWF19L1, ITSN2,
LUC7L2, CDC37L1, NOP56, IL7, TM4SF19, ADAMTS19, GLI3, ESPN, ZNF221, KDM2A, IL17RE, LDLR, SFR1, NR2F1, ULBP2, LMTK2, YAE1, TLDC2, SLC25A44, ASPH, RPL35, NPAS1, LGALSL, KDM5B, ADAMTS6,
SORT1, ARHGAP32, CHMP4A, CHODL, TUBB2B, TRIM29, METTL8, TLR6, SUFU, NCOA7, COMMD6, NFE2, BAP18, LAT, COX16, MBD5, CPA4, HBEGF, PTK2, B4GALNT3, COPE, PCDH18, NR1I2, ETV1, CSRNP3,
CEP192, RXFP4, PPP3R1, HSD17B2, SLC16A7, SREBF1, TNFRSF10C, FAS, HTR3A, ZNF16, CDC14A, GAL3ST1, PLAT, SNX19, POLG, CRTAP, GABARAPL1, PACSIN2, WNT16, SYNCRIP, CHRNA1, TIPRL, PPP1R3D, DUSP6, CXADR,
TPM4, MBLAC1, MOV10, CUL7, OGFRL1, RUFY2, PSMD8, CYP1B1, PTRH2, TEX48, SFMBT1, ZSCAN31, ALDH6A1, MAP3K6, STON2, ZMIZ2, GFM2, SLC26A4, LPIN3, NDUFA9, FGF18, MARCHF5, IL31RA, CDKN1C, CYREN,
BOLA1, GJB4, CEP152, NCEH1, FGF20, FAM167B, BATF2, SELENBP1, ADAM8, GPAT3, TTC14, ENOX2, GNB1L, MGST2, ATXN2, PPP1R9A, PTPRB, ALDH3A2, ACTBL2, NHEJ1, ATP2B4, TMEM125, HS3ST3B1, ARHGAP26, CCDC190,
CLEC3B, KRT18, PCK2, CLDN6, TPM1, PCF11, GABPB1, PUS10, CD164, SSRP1, SNRK, PIH1D1, PRPF40A, PACSIN1, CD101, EIF4ENIF1, ATP7B, DUSP21, TMED7, TRAPPC3, SLC2A2, PTPRM, MBOAT7, TMT1B, PPP1R36,
SEC24B, CLDND1, H2AC18, TUB, MYL6, SORBS3, PSORS1C1, HYCC1, SKA3, NTMT1, STRN3, ATP6V0A1, RNF216, OSER1, PIK3C2A, CST9, TMEM231, IFRD1, CACHD1, CADPS2, DUSP18, NHLRC1, DIP2C-AS1, KCTD18, SLC5A4,
OMA1, RBBP5, NEBL, COPS2, TSEN15, REV3L, UNC13D, PPP4C, GTF2IRD1, NFYA, DYNLT4, RALBP1, YARS1, SCAMP3, RPS27, ANAPC15, PGRMC2, TRAJ7, TCERG1, HROB, AHCTF1, SPRING, ANXA2R, MED23, IL17C,
TEF, RGS3, SMAD7, ITPKA, SLC22A5, CENPU, SSBP3, MARK4, ADGRF2P, DCLK1, KIF26A, FAM227B, ARHGAP45, TCF7L2, AK1, NSA2, UBE4A, ARIH1, S100A4, NR4A2, C10orf90, RALY, DSC2, H2BC4, CS,
TNC, FIGNL2, SPARC, PEX3, IFTAP, MAN1A1, KLHL6, TTC28, ADORA1, KPNA2, HEY2, RPS27L, RCC2, BLVRA, RO60, RPS6KA1, FOXK2, TRAV41, ALDH18A1, HADHA, KBTBD2, FHIP2A, STXBP6, HBP1, CD320,
SPECC1L, SERTAD2, RNASE11, NR1H2, LIMA1, MNAT1, ING3, MGST3, AP1S2, PPIL6, SLMAP, DYNLRB1, CLIP1, SIGIRR, MRPL54, PLAAT2, CDH5, MGME1, SLC9A4, GOLM1, GIPC2, C1RL, PCBP1, CMKLR2, MPP2,
LRRN4, TCF12, SNCA, CASP8, PSMC2, DPPA2, CRYGS, BRCA1, GSK3A, CAMK2N1, LAMP1, TRAV8-2, SYNPR, SNRPE, IL11RA, LIN7C, FAM217B, ITPKC, MFSD11, KRT72, CERK, UBE2D3, TIAL1, CYTH1, IFT88,
UBXN1, KRT7, ASCL5, CD47, RIPK4, HMOX1, IL1R1, MTHFD1L, MGST1, KCNA6, MRPL30, TRAV13-1, ZBTB18, FRK, SPATA12, LAMA3, GLIS2, SOD2, FNDC3A, RIMS2, TTC21B, PLS1, SERINC5, GJB3, GXYLT2,
DENND4A, MRPL1, PRDX6, SMIM12, MICALL1, LMTK1, CCDC39, COX20, WDR81, CCAR1, IQCN, PAK6, GADD45A, VCPIP1, EGFR, RUBCN, MYL12B, LAMB3, DDX27, WARS1, CLDN7, STX3, DRD2, STAT1, TLN1,
SH3RF2, GPR160, SLC39A5, GLI2, TNPO1, ABCB4, POLR3GL, LETMD1, NACC1, PER2, ORC4, NUF2, GABPA, CTDSP1, TMEM260, MRPS30, MALT1, CST5, VPS18, HIVEP2, PPP5D1P, SIN3B, SIAH1, PLSCR4, BCL9L,
PRELID3A, H2AC6, CLIP2, ACACB, SLC25A42, RBM47, TCEAL8, COL6A1, SAV1, RGS9, NFE2L1, WASF3, HCST, SMIM31, MTUS1, FBXL6, SEC22B, RIC1, TNFSF15, DALRD3, S100A16, SLFN5, GGH, NRG1, SLC12A7,
TBC1D8B, ADSS1, CACNA2D4, RAB11FIP2, KANTR, HUS1, JUP, EHD1, RSPH4A, CTDSPL2, TMED10, PAAT, MRPL19, IL13RA1, LRRC1, PLEKHO1, CPHXL, DARS2, ADISSP, ISCU, MICOS10, SNRNP25, ANXA2, TRIM27, FOXO6,
CALM2, PRDX3, APOOL, PODXL, EEFSEC, GOLGA7B, CATSPERG, MTERF1, SDR16C5, GLYCTK, FAM47E, VPS50, FSIP2, ZNF775, EIF5A, FAR2, BORCS8, MYO15B, QTRT1, PFKM, NDUFS4, WEE1, FMC1, KRT36, ALKBH5,
REEP3, EPS15L1, GDF3, PRR9, DPAGT1, TTC23, PUS7L, PRR12, UXT, TGFBI, SMNDC1, NGRN, GLYATL3, JRK, INSIG2, CHST11, S100A6, ZNF827, DNM2, SGK1, LIPH, C4BPB, LLPH, ATG2A, CAVIN3,
MAP7D2, EPS8L3, MEGF6, SERPINB1, ZNF799, LAMC3, CCDC34, GTPBP1, CCDC93, VWA7, ARHGEF17, SCAF11, CTBP2, RCAN1, PHGR1, ZMYM2, SRBD1, OGT, NR1I3, ATP8B1, ZZEF1, LOXHD1, MTMR11, PHAX, DNASE2,
CLK4, CDKL1, C9orf85, LINC03040, PRELID3B, DUSP14, FUT4, C6orf89, CD58, FLVCR2, SKP1, PKD1, PPM1H, CCT5, KLK1, SCAND1, ZBTB37, PPFIBP2, ABHD16A, CDK15, ALDH3B1, GOLPH3, ZFP64, CISD2, AMIGO2,
UBP1, SHPRH, OXR1, DORIP1, EMC4, TGS1, MRPL35, BCS1L, BDH1, MRPL3, ANKRD11, AFF1, GCLC, SLC38A5, DDX46, MT-ND1, LDAF1, CORO1C, ZNF654, SFN, PRP4K, LYSET, TTC32, HSPBAP1, DCAF17,
SERPINA1, PPP3CA, AP2M1, ATG7, GUCY1B1, SZRD1, PABPC4, ZNF445, BAALC, SMIM13, YME1L1, BANF1, ARHGAP22, MGAT4B, SLC49A4, NUP133, SAE1, CCNC

Transcription factor: PROX1 (prospero homeobox 1)
